# PMC2959047-1755-8794-3-44.nxml--20 Genes Up-Regulated Following 17AAG Treatment

Organism: Homo sapiens
Source: Enrichr library Rummagene signatures
Set type: gene sets mined from supplementary tables of open-access papers
Resource: https://rummagene.com/

Labelled up (36):
CCDC12 CCDC85B CCND1 CHORDC1 CR2 DEDD2 DNAJA1 DNAJB12 HSP90AA1 HSP90AA4P HSPA1L HSPA4L HSPA8 IER3 JUNB MAN1B1 MED1 MICA MICB MTRES1 NFKBIA NUDT9 PLK3 PRDM11 PYCR3
RACGAP1 RFC4 RGS2 SFT2D3 SHMT2 TMEM129 TSEN2 UBE2C WDR4 ZKSCAN5 ZNF473

Study: PMC2959047
